Organism: Caenorhabditis elegans
Source: WormEnrichr library GO Biological Process GeneRIF
Set type: genes linked to the term through PubMed papers that mention both

Genes (81):
- air-1 (Aurora kinase)
- ani-1 (Anillin-like protein 1)
- atm-1 (Serine/threonine-protein kinase ATM)
- capg-1 (Condensin complex subunit capg-1)
- cav-1 (Caveolin;Caveolin-1)
- cdc-48.1 (Transitional endoplasmic reticulum ATPase homolog 1)
- cdk-1 (Cyclin-dependent kinase 1)
- cdk-2 (Cyclin-dependent kinase 2;cyclin-dependent kinase)
- cdt-1 (CDT1 Geminin-binding domain-containing protein)
- cep-1 (Transcription factor cep-1)
- chk-1 (Serine/threonine-protein kinase chk-1)
- cki-2 (Cyclin-dependent kinase inhibitor domain-containing protein)
- clk-2 (Telomere length regulation protein clk-2)
- com-1 (DNA endonuclease activator Ctp1 C-terminal domain-containing protein)
- cul-2 (Cullin-2)
- cul-4 (Cullin-4)
- cye-1 (G1/S-specific cyclin-E)
- daf-16 (Forkhead box protein O)
- ddb-1 (DNA damage-binding protein 1)
- dpl-1 (Transcription factor dpl-1)
- egg-3 (Protein tyrosine phosphatase-like protein egg-3)
- egg-4 (Inactive protein-tyrosine phosphatase egg-4)
- egg-5 (Inactive protein-tyrosine phosphatase egg-5)
- etc-1 (E3 ubiquitin-protein ligase etc-1)
- F47G4.4 (WD_REPEATS_REGION domain-containing protein)
- fbf-1 (Fem-3 mRNA-binding factor 1)
- fzy-1 (WD repeat-containing protein fzy-1)
- gld-1 (Female germline-specific tumor suppressor gld-1)
- gld-2 (Poly(A) RNA polymerase gld-2;polynucleotide adenylyltransferase)
- gld-3 (Defective in germ line development protein 3)
- glp-1 (glp-1/Notch intracellular domain)
- gmn-1 (Geminin homolog)
- gsk-3 (Glycogen synthase kinase-3)
- him-6 (RecQ-like DNA helicase blm-1)
- ify-1 (Securin-like protein)
- let-418 (Protein let-418)
- lin-12 (lin-12/Notch intracellular domain)
- lin-41 (Protein lin-41)
- lip-1 (Dual specificity protein phosphatase lip-1)
- lrr-1 (PIF1/LRR1 pleckstrin homology domain-containing protein)
- mbk-2 (Dual specificity tyrosine-phosphorylation-regulated kinase mbk-2)
- mdf-1 (uncharacterized protein)
- mei-1 (Meiotic spindle formation protein mei-1)
- mett-10 (U6 small nuclear RNA (adenine-(43)-N(6))-methyltransferase)
- mex-3 (Growth-regulating factor;K Homology domain-containing protein)
- mex-5 (Zinc finger protein mex-5)
- mir-35 (ncRNA)
- mpk-1 (Mitogen-activated protein kinase mpk-1)
- nono-1 (NOPS domain-containing protein;RRM domain-containing protein)
- nos-1 (Nanos-type domain-containing protein)
- nos-2 (Nanos-type domain-containing protein)
- npp-16 (Nuclear pore complex protein npp-16)
- oma-1 (CCCH-type zinc finger protein oma-1)
- oma-2 (CCCH-type zinc finger protein oma-2)
- pam-1 (Puromycin-sensitive aminopeptidase)
- pie-1 (Pharynx and intestine in excess protein 1)
- plk-1 (Serine/threonine-protein kinase plk-1)
- puf-8 (PUM-HD domain-containing protein)
- rab-11.1 (Ras-related protein rab-11.1)
- rei-1 (Guanine nucleotide exchange factor rei-1)
- sas-4 (Spindle assembly abnormal protein 4)
- scc-3 (Cohesin subunit scc-3)
- sep-1 (Separin homolog sep-1)
- set-2 (Histone-lysine N-methyltransferase set-2)
- smc-5 (Structural maintenance of chromosomes protein 5)
- smc-6 (Structural maintenance of chromosomes protein 6 homolog smc-6)
- tac-1 (Transforming acid coiled-coil-containing protein 1)
- tcc-1 (Ribosome-binding protein 1)
- ubc-18 (Ubiquitin-conjugating enzyme E2 ubc-18)
- ubr-5 (E3 ubiquitin-protein ligase UBR5)
- ubxn-3 (UBX domain-containing protein 3)
- uri-1 (Unconventional prefoldin RPB5 interactor)
- vbh-1 (RNA helicase)
- vrk-1 (Serine/threonine-protein kinase VRK1)
- wapl-1 (WAPL domain-containing protein;Wings apart-like protein homolog 1)
- wrn-1 (ATP-dependent helicase wrn-1)
- xnd-1 (X chromosome NonDisjunction factor)
- zif-1 (Zinc finger-interacting factor 1)
- zyg-1 (putative serine/threonine-protein kinase zyg-1)
- zyg-11 (Early embryogenesis protein zyg-11)
- zyg-9 (Zygote defective protein 9)

Gene set: regulation of meiotic cell cycle (GO:0051445)
